Organism: Homo sapiens
Source: Harmonizome dataset GO Biological Process Annotations 2023
Set type: biological process
Association: gene-biological process associations from curated gene annotations
Measurement: association by literature curation

Genes (51):
ACE, ACE2, ACTC1, ACVRL1, ADCY6, ADORA2A, AGTR1, AVPR1A, BDKRB2, C3AR1, COL4A3, CXCL10, CXCL12, CYB5R3, DLL4, EDN3, ELN, EPO, F5, GCLC, GCLM, GPX1, GUCY1A1, GUCY1B1, HCN4,
HTR7, ITGB1BP1, LPA, MYL2, MYL7, MYOF, NOS3, NPPB, NPR1, OLR1, PLN, RANGRF, ROCK1, ROCK2, SCPEP1, SERPING1, SGCD, SGCG, SGCZ, SOD1, STAT1, TBC1D8, TNNI3, TRDN, UTS2R,
XCL2

Set: blood circulation
The flow of blood through the body of an animal, enabling the transport of nutrients to the tissues and the removal of waste products. (Gene Ontology, GO_0008015)
Link: http://amigo.geneontology.org/amigo/term/GO_0008015
